Organism: Homo sapiens
Source: Rat Genome Database disease ontology annotations
Evidence codes: EXP inferred from experiment

Genes annotated directly (4):
- IL1A (interleukin 1 alpha): EXP from CTD PMID:7979221
- IL1B (interleukin 1 beta): EXP from CTD PMID:7979221
- IL6 (interleukin 6): EXP from CTD PMID:7979221
- TNF (tumor necrosis factor): EXP from CTD PMID:7979221

Disease: HIV Wasting Syndrome
Involuntary weight loss of greater than 10 percent associated with intermittent or constant fever and chronic diarrhea or fatigue for more than 30 days in the absence of a defined cause other than HIV infection. A constant feature is major muscle wasting with scattered myofiber degeneration. A variety of etiologies, which vary among patients, contributes to this syndrome. (From Harrison's Principles of Internal Medicine, 13th ed, p1611).
Identifier: DOID:9000540
Synonyms: AIDS Wasting Syndrome; HIV Wasting Disease; Slim Disease
Parent terms: is a syndrome; is a human immunodeficiency virus infectious disease; is a Wasting Syndrome
